Set: Snoring
Species: Homo sapiens
Database: Harmonizome dataset DisGeNET Gene-Phenotype Associations
Link: https://www.disgenet.org/browser/0/1/0/C0037384
Set type: phenotype
Association: gene-phenotype associations curated from genetic association studies
Measurement: genetic association by data aggregation from genome-wide association and other genetic association studies

Genes (23):
- CRP (C-reactive protein)
- AHDC1 (AT-hook DNA binding motif containing 1)
- REG3A (regenerating family member 3 alpha)
- PLCB4 (phospholipase C beta 4)
- PAPOLA (poly(A) polymerase alpha)
- GPR101 (G protein-coupled receptor 101)
- TNF (tumor necrosis factor)
- PDAP1 (PDGFA associated protein 1)
- REM1 (RRAD and GEM like GTPase 1)
- MTPAP (mitochondrial poly(A) polymerase)
- MAP6 (microtubule associated protein 6)
- ASAP2 (ArfGAP with SH3 domain, ankyrin repeat and PH domain 2)
- DMD (dystrophin)
- TUSC2 (tumor suppressor 2, mitochondrial calcium regulator)
- ACP3 (acid phosphatase 3)
- ASAP1 (ArfGAP with SH3 domain, ankyrin repeat and PH domain 1)
- GNAI3 (G protein subunit alpha i3)
- ARSA (arylsulfatase A)
- MRPS30 (mitochondrial ribosomal protein S30)
- APOE (apolipoprotein E)
- GH1 (growth hormone 1)
- CKB (creatine kinase B)
- EDN1 (endothelin 1)
